Organism: Homo sapiens
Source: Enrichr library Rare Diseases GeneRIF ARCHS4 Predictions
Set type: genes associated with a disease
Resource: https://www.ncbi.nlm.nih.gov/gene/about-generif

Genes (200):
POM121, TRABD, TMC6, SEC16A, POLR2A, SETD1B, NUP210, GRK2, SETD1A, BAG6, GRAMD1A, FBRSL1, CARMIL2, CRTC2, SIPA1, SRCAP, MLXIP, SYMPK, SF1, PSD4, SNRNP200, FAM53B, GTPBP1, HUWE1, ENGASE,
NRROS, IKZF1, SF3A1, KDM4B, RERE, HNRNPUL1, EML3, REXO1, FMNL1, UPF1, SEPTIN9, XAB2, RAVER1, PHF12, AKAP17A, NLRC5, CREBBP, ATXN2L, NCKAP1L, NBEAL2, CAPN15, PTPN6, KHNYN, CCAR2, NOP53,
MYO1G, SRRM2, EP300, RP11-958N24.1, GAK, PKD1P1, EHBP1L1, TMEM259, ANAPC2, IL4R, POLE, SNRNP70, HTT, TCF3, CUL9, SBF1, CNOT1, TTC7A, DOT1L, ARHGAP45, TMC8, KDM3B, CNOT3, HNRNPL, GATAD2A,
PACS1, SMG1, BAZ2A, CICP14, TYK2, DDX17, DAZAP1, U2AF2, EEF2, PRRC2A, CSK, SPN, HCFC1, STAT5B, STAT6, MLLT6, KHSRP, YLPM1, SMARCD1, ETS1, ARHGAP4, PPP6R1, KDM2A, ZNF592, RASGRP2,
NCOR2, KDM5C, CABIN1, DIDO1, KMT2D, PRMT2IP, CMTR1, ADAR, GRK6, WASH5P, ATP2A3, TRRAP, ARHGEF1, POM121C, SART1, KDM2B, PCNX3, KLF13, LMNB1, FNBP1, CHD4, ZNF609, INCENP, CHERP, TEP1,
PRR12, MAML1, ARHGAP30, AKNA, MED12, KMT2B, SH3BP1, SF3A2, ASXL1, EHMT1, HDAC7, DENND4B, MTA2, SBNO2, SYNGAP1, CSNK1G2, CLASRP, UBTF, SFPQ, SUN2, NFKB2, ACIN1, TGFB1, PHRF1, SUPT6H,
LENG8, CCDC88C, MCM3AP, CIC, ARHGEF2, FUS, RNF44, SMCR8, ARID1A, SRRT, SYVN1, CPSF7, PRRC2B, HNRNPA3, CYTH1, UBALD2, NOP9, EP400, PBX2, BRD2, PPAN-P2RY11, PTK2B, DOCK2, ZNF646, RASAL3,
FBRS, ILF3, NUMA1, ZMIZ2, MGRN1, UBR4, LRCH4, CIITA, RAPGEF1, ARHGEF18, TRAPPC10, ZNF865, MYO9B, BCL2, DCAF15, DNM2, CARD11, RCC2, TCF20, PRPF8, TAF15, PTBP1, CHD3, ELF4, INPP5D

Gene set: Acute biphenotypic leukemia
